GO term: prephenate dehydrogenase (NAD+) activity
Species: Saccharomyces cerevisiae S288C
Database: Gene Ontology annotations
Description: Catalysis of the reaction: NAD+ + prephenate = (4-hydroxyphenyl)pyruvate + CO2 + NADH.
Identifier: GO:0008977
Parent terms: is a oxidoreductase activity, acting on the CH-CH group of donors, NAD or NADP as acceptor
Aspect: molecular function
Evidence codes: IBA biological aspect of ancestor; IDA direct assay; IEA electronic annotation; IMP mutant phenotype

Genes annotated directly (1):
- TYR1 (prephenate dehydrogenase (NADP(+))): enables, IMP PMID:2697638; IDA PMID:30771296; IEA; IBA
